Gene list: Steroid-Sensitive Nephrotic Syndrome
Species: Homo sapiens
Database: Harmonizome dataset DisGeNET Gene-Disease Associations
Link: https://www.disgenet.org/browser/0/1/0/C0403396
Set type: disease
Association: gene-disease associations curated from genetic association studies
Measurement: genetic association by data aggregation from genome-wide association and other genetic association studies

Genes (35):
ABCB1, ACE, APOL1, ARHGEF7, ASCC1, CCND1, CD40, CXCL8, EMP2, EXT1, GLO1, GNAO1, HLA-A, HLA-B, HLA-DQA1, HLA-DQB1, HLA-DQB2, HLA-DRB1, HPSE, IFNG, IL12B, IL13, IL2, IL4, NFKB1,
NPHS2, NR3C1, PLA2G7, PLCG2, PMP22, RBM45, SPP1, TBC1D9, TNF, VEGFA
